CFAP97D1 (Homo sapiens): relations recorded in curated interaction databases

CFAP97D1 interacts with ACADVL (BioGRID) [PMID 26186194]; BCL6 (IntAct/BioGRID) [PMID 32296183]; CALML3 (IntAct/BioGRID) [PMID 26186194, 28514442]; CST6 (IntAct/BioGRID) [PMID 26186194, 28514442]; PPIB (IntAct/BioGRID) [PMID 30021884]; S100A2 (IntAct/BioGRID) [PMID 26186194, 28514442]; TPM2 (IntAct/BioGRID) [PMID 28514442].